DNA replication
Schizosaccharomyces pombe, Gene Ontology annotations

The cellular metabolic process in which a cell duplicates one or more molecules of DNA. DNA replication begins when specific sequences, known as origins of replication, are recognized and bound by the origin recognition complex, and ends when the original DNA molecule has been completely duplicated and the copies topologically separated. The unit of replication usually corresponds to the genome of the cell, an organelle, or a virus. The template for replication can either be an existing DNA molecule or RNA.

Identifier: GO:0006260
Parent terms: is a DNA metabolic process
Child terms with annotated genes: DNA-templated DNA replication (109); DNA damage tolerance (17); DNA replication, removal of RNA primer (6); DNA synthesis involved in DNA replication (10)
Aspect: biological process
Evidence codes: IBA biological aspect of ancestor; IDA direct assay; IEA electronic annotation; ISS sequence or structural similarity; NAS non-traceable author statement

Genes annotated directly (11):
- ssb3 (DNA replication factor A subunit Ssb3): involved in, IDA PMID:16921379; IEA; IBA
- ssb2 (single-stranded DNA-binding protein Ssb2): involved in, IDA PMID:16921379; IEA; IBA
- ssb1 (DNA replication factor A subunit Ssb1): involved in, IDA PMID:16921379; IEA; ISS; IBA
- rfc4 (DNA replication factor C complex subunit Rfc4): involved in, NAS PMID:20505337; IEA
- rfc3 (DNA replication factor C complex subunit Rfc3): involved in, NAS PMID:20505337; IEA
- ctf8 (DNA replication factor C complex subunit Ctf8): involved in, NAS PMID:20505337
- ctf18 (Ctf18 RFC-like complex subunit Ctf18): involved in, NAS PMID:20505337
- rfc5 (DNA replication factor C complex subunit Rfc5): involved in, NAS PMID:20505337; IEA
- dcc1 (Ctf18 RFC-like complex subunit Dcc1): involved in, NAS PMID:20505337
- rqh1 (RecQ type DNA helicase Rqh1): involved in, IEA; IBA
- rfc2 (DNA replication factor C complex subunit Rfc2): involved in, NAS PMID:20505337; IEA

Genes annotated directly: involved in, IBA (4):
SPOM_SPAC12G12.16C, rad2, top1, rim1

Genes annotated directly: involved in, IEA (28):
cdc1, cdc20, cdc23, cdc27, cdm1, dpb2, drc1, mcm2, mcm3, mcm4, mcm5, mcm6, mcm7, mgs1, orc2, orc3, orc4, orc5, orc6, pog1, pol1, psf1, psf2, psf3, rfc1,
rnh201, slx4, spb70

Complexes and other annotated entities (2):
- DNA replication factor C complex, ctf18 variant: involved in, NAS PMID:20505337
- Replication protein A complex: involved in, IDA PMID:16921379

Further genes annotated to more specific terms (82):
rnh1, dpb3, rad4, fbh1, sap1, pcf1, dna2, spp2, pob3, cdc18, cdt1, cdc17, elg1, rnh203, srs2, top3, npp106, kpa1, SPOM_SPCC737.07C, pcf3, rad8, rev1, rem1, adl1, slx1,
pmt3, lsd1, rtf1, crb3, mcl1, fml1, noc3, pli1, slx8, orc1, rfp2, mrc1, pcf2, ubc13, mus81, swi3, eso1, nup132, ubp15, hsk1, spp1, mms1, rnh202, ctp1, pku70,
eme1, mhf1, mhf2, dpb4, sld5, sld3, rev7, mus7, rad51, reb1, mms2, rad52, chl1, mcb1, cdc45, cdc6, pcn1, pfh1, pol4, rhp18, rpn10, exo1, cdc24, wss1, rad50,
rad60, rfp1, rev3, swi1, fft3, fml2, spt16
